Compound: ML160 Analog
Species: Homo sapiens
Database: Probes & Drugs

Targets (6):
- ALDH1A1 (aldehyde dehydrogenase 1 family member A1): biochemical pActivity 4.45
- HPGD (15-hydroxyprostaglandin dehydrogenase): biochemical pActivity 4.5
- IMPA1 (inositol monophosphatase 1): biochemical pActivity 4.53
- KDM4E (lysine demethylase 4E): biochemical pActivity 4.45
- NPSR1 (neuropeptide S receptor 1): biochemical pActivity 4.8
- RXFP1 (relaxin family peptide receptor 1): biochemical pActivity 4.5
